# CTLA4

Organism: Homo sapiens
Source: miEAA, miRTarBase mature

microRNAs (6):
hsa-miR-3924, hsa-miR-155-5p, hsa-miR-190a-3p, hsa-miR-92a-3p, hsa-miR-1277-5p, hsa-miR-5011-5p
